chemical compound accumulation: increased (L-leucine)
Saccharomyces cerevisiae S288C, Saccharomyces Genome Database phenotype annotations

Parent terms: is a chemical compound accumulation: increased

Genes whose perturbation gives this phenotype (1):
- LEU4 (2-isopropylmalate synthase LEU4): activation, heterozygous diploid PMID:31231421
